# protein tyrosine/threonine phosphatase activity

Organism: Danio rerio
Source: Gene Ontology annotations
Aspect: molecular function
Evidence codes: IBA biological aspect of ancestor

Catalysis of the reactions: protein threonine phosphate + H2O = protein threonine + phosphate; and protein tyrosine phosphate + H2O = protein tyrosine + phosphate.

Genes annotated directly: enables, IBA (6):
- dusp10 (dual specificity phosphatase 10)
- dusp16 (dual specificity phosphatase 16)
- dusp7 (dual specificity phosphatase 7)
- dusp8b (dual specificity phosphatase 8b)
- si:ch211-195b15.8 (si:ch211-195b15.8)
- si:dkey-175m17.7 (si:dkey-175m17.7)

Identifier: GO:0008330
Parent terms: is a phosphoprotein phosphatase activity
